PMC2897739__F1
Homo sapiens, Harmonizome dataset PFOCR Pathway Figure Associations 2024

Recent advances in the genetics of systemic lupus erythematosus (Pathway Figure Optical Character Recognition, )

Study: PMC2897739
Link: https://pfocr.wikipathways.org/figures/PMC2897739__F1.html
Set type: pathway
Association: protein-pathway associations extracted from figures in published literature
Measurement: association by literature curation

Genes (26):
- ATG5 (autophagy related 5)
- ETS1 (ETS proto-oncogene 1, transcription factor)
- FCGR2A (Fc gamma receptor IIa)
- IFNAR1 (interferon alpha and beta receptor subunit 1)
- IFNAR2 (interferon alpha and beta receptor subunit 2)
- IFNG (interferon gamma)
- IKZF1 (IKAROS family zinc finger 1)
- IL12RB2 (interleukin 12 receptor subunit beta 2)
- IRF5 (interferon regulatory factor 5)
- IRF7 (interferon regulatory factor 7)
- IRF8 (interferon regulatory factor 8)
- ITGAM (integrin subunit alpha M)
- JAK1 (Janus kinase 1)
- LYN (LYN proto-oncogene, Src family tyrosine kinase)
- NCF2 (neutrophil cytosolic factor 2)
- PRDM1 (PR/SET domain 1)
- STAT1 (signal transducer and activator of transcription 1)
- STAT2 (signal transducer and activator of transcription 2)
- STAT4 (signal transducer and activator of transcription 4)
- TLR9 (toll like receptor 9)
- TNFAIP3 (TNF alpha induced protein 3)
- TNFSF4 (TNF superfamily member 4)
- TNIP1 (TNFAIP3 interacting protein 1)
- TRAF6 (TNF receptor associated factor 6)
- TYK2 (tyrosine kinase 2)
- UBE2L3 (ubiquitin conjugating enzyme E2 L3)
